# PD225893

Organism: Homo sapiens
Source: Probes & Drugs

Targets (12):
- ALDH1A1 (aldehyde dehydrogenase 1 family member A1): biochemical pActivity 4.9
- CAWG_05553: cellular pActivity 5.8
- FBXO3 (F-box protein 3): biochemical pActivity 5.2
- FFP: biochemical pActivity 4.85
- FTL (ferritin light chain): biochemical pActivity 4.9
- GAA (alpha glucosidase): biochemical pActivity 4.95
- KDM4E (lysine demethylase 4E): biochemical pActivity 5.4
- KMT2A (lysine methyltransferase 2A): biochemical pActivity 5.55
- MAPT (microtubule associated protein tau): biochemical pActivity 4.92
- MEN1 (menin 1): biochemical pActivity 5.55
- POLB (DNA polymerase beta): biochemical pActivity 5.65
- PTPN11 (protein tyrosine phosphatase non-receptor type 11): biochemical pActivity 5.25
